Relations of Homo sapiens NME8 in curated interaction databases, through Pathway Commons

NME8 interacts with APP (BioGRID) [PMID 21832049]; BACH1 (IntAct/BioGRID) [PMID 27173435]; IFT20 (IntAct/BioGRID) [PMID 27173435]; IFT57 (IntAct/BioGRID) [PMID 27173435]; REPIN1 (IntAct/BioGRID) [PMID 28514442, 33961781]; RIPK3 (BioGRID) [PMID 29883609]; TRAF3IP1 (IntAct/BioGRID) [PMID 27173435]; TRIM23 (IntAct/BioGRID) [PMID 28514442, 33961781]; VPS39 (BioGRID) [PMID 33961781].